autosomal recessive dilated cardiomyopathy 2M
Rattus norvegicus, Rat Genome Database disease ontology annotations

A dilated cardiomyopathy that has material basis in homozygous or compound heterozygous mutation in the NEXN gene on chromosome 1p31.1.

Identifier: DOID:0061417
Synonyms: CARDIOMYOPATHY, DILATED, 2M; Cardiomyopathy, dilated, 2M, autosomal recessive; CMD2M; dilated cardiomyopathy 2M
Parent terms: is a autosomal recessive disease; is a dilated cardiomyopathy
Evidence codes: ISO sequence orthology

Genes annotated directly (1):
- Nexn (nexilin (F actin binding protein)): ISO from OMIM
